Organism: Homo sapiens
Source: DISEASES (Jensen lab), knowledge channel; confidence from 1 to 5

Genes annotated directly: confidence 5, MedlinePlus (6):
- BTBD9 (BTB domain containing 9)
- MAP2K5 (mitogen-activated protein kinase kinase 5)
- MEIS1 (Meis homeobox 1)
- PTPRD (protein tyrosine phosphatase receptor type D)
- SKOR1 (SKI family transcriptional corepressor 1)
- TOX3 (TOX high mobility group box family member 3)

Term: ICD10:G25
